# Miller Fisher syndrome

Organism: Homo sapiens
Source: Enrichr library Rare Diseases GeneRIF Gene Lists
Set type: genes associated with a disease
Resource: https://www.ncbi.nlm.nih.gov/gene/about-generif

Genes (12):
ANKRD11 IFNG IL1B JUN MITF SCN1A SLC11A1 STAT1 TGFB1 TLR4 TTR VDR
